Gene list: Dalteparin
Species: Homo sapiens
Database: Harmonizome dataset CTD Gene-Chemical Interactions
Link: http://ctdbase.org/detail.go?type=chem&acc=D017985
Set type: chemical
Association: gene-chemical associations by manual literature curation
Measurement: association by literature curation

Genes (7):
TGFB1, TNF, HGF, F2, PCNA, SERPINC1, ACTA2
